ATP-dependent FeS chaperone activity
Rattus norvegicus, Gene Ontology annotations

Binding to and delivering metal ions to a target protein, driven by ATP hydrolysis.

Identifier: GO:0140663
Synonyms: ATP-dependent FeS carrier activity
Parent terms: is a metallochaperone activity; is a ATP-dependent activity
Aspect: molecular function
Evidence codes: IEA electronic annotation

Genes annotated directly (3):
- Nubp1 (NUBP iron-sulfur cluster assembly factor 1): enables, IEA
- Nubp2 (NUBP iron-sulfur cluster assembly factor 2): enables, IEA
- Nubpl (NUBP iron-sulfur cluster assembly factor, mitochondrial): enables, IEA
